PKD cys rich
Homo sapiens, Enrichr library Pfam InterPro Domains

Set type: genes whose proteins contain a domain or belong to a family
Resource: ftp://ftp.ebi.ac.uk/pub/databases/interpro/

Genes (25):
- ADGRA2 (adhesion G protein-coupled receptor A2)
- ADGRA3 (adhesion G protein-coupled receptor A3)
- ADGRB1 (adhesion G protein-coupled receptor B1)
- ADGRB2 (adhesion G protein-coupled receptor B2)
- ADGRB3 (adhesion G protein-coupled receptor B3)
- ADGRD1 (adhesion G protein-coupled receptor D1)
- ADGRE1 (adhesion G protein-coupled receptor E1)
- ADGRE2 (adhesion G protein-coupled receptor E2)
- ADGRE3 (adhesion G protein-coupled receptor E3)
- ADGRE5 (adhesion G protein-coupled receptor E5)
- ADGRF3 (adhesion G protein-coupled receptor F3)
- ADGRF5 (adhesion G protein-coupled receptor F5)
- ADGRG1 (adhesion G protein-coupled receptor G1)
- ADGRG2 (adhesion G protein-coupled receptor G2)
- ADGRG3 (adhesion G protein-coupled receptor G3)
- ADGRG5 (adhesion G protein-coupled receptor G5)
- ADGRG7 (adhesion G protein-coupled receptor G7)
- ADGRL1 (adhesion G protein-coupled receptor L1)
- ADGRL2 (adhesion G protein-coupled receptor L2)
- ADGRL3 (adhesion G protein-coupled receptor L3)
- CELSR1 (cadherin EGF LAG seven-pass G-type receptor 1)
- CELSR2 (cadherin EGF LAG seven-pass G-type receptor 2)
- CELSR3 (cadherin EGF LAG seven-pass G-type receptor 3)
- IPR000203
- PKD1L2 (polycystin 1 like 2 (gene/pseudogene))
